# gga-miR-1571

Organism: Gallus gallus
Source: miRDB v6.0
Method: targets predicted by MirTarget, scored from 50 to 100; a score above 80 is most likely real

Predicted targets, score 80 to 90 (80):
ARHGDIB, ACSL1, N4BP2L1, LRP1, CDKN1C, SOX5, DENND2D, PIK3CB, F10, NFATC2, TMEM242, KCNMA1, NDRG1, CDS2, PRKAA2, TTC14, ARPC1A, DDB2, GPR12, SNX29, PELI2, SNRPN, SERINC5, RBM11, IPCEF1,
LMTK2, IKBIP, IQSEC3, EHD3, HESC, PLXNA2, KPNA3, GDAP1, USP24, MRPS7, RPS6KB1, TBC1D8, TTC17, EML5, CAT, VSTM4, SLC7A11, TEDC1, EIF4E3, ARHGEF39, LOC101751878, PTGES3, OSTN, TNRC6C, PKP4,
ACOX1, STEAP2, ZNRF1, MAU2, MED21, PANK3, CFAP206, TM9SF4, NRCAM, FKBP4, LDB3, ELAVL2, NOBOX, CCSER1, FUBP1, PPP1R9A, GTF3C6, QDPR, MRPL15, BNC1, GGT7, LOC770026, CAPN9, RNPS1, RAB3B,
GTF2H5, ZC3H12C, RNF130, PKNOX1, MPP4

Predicted targets, score 90 to 100 (36):
C1QL3, TET2, BACE1, DPH3P1, SPRYD7, BEND4, AKT3, ERLIN1, FUT9, SACS, MYO3B, SYNGAP1, LUZP1, TLN2, CCNY, HINT3, TMEM106B, FNDC9, BAG1, RNFT1, EPB41L1, ITM2C, UNC5D, SMURF1, TNPO1,
RANBP1, SLC2A13, TENM1, ENS-1, SH2D2A, UGGT1, SYT11, GRID1, LDLRAP1, CNTN5, GRID2

Transcript models since retired from RefSeq, score 80 or more (84):
XM_015279875, XM_015281451, XM_015289678, XM_015280850, XM_015280580, XM_015295647, XM_015288662, XM_004944689, XM_015276910, XM_015296236, XM_015278191, XM_420249, XM_015296227, XM_004941945, XM_015297586, XM_015281968, XM_015276224, XM_015287987, XM_015281453, XM_015277887, XM_015280736, XM_015280741, XM_004940702, XM_015284706, XM_015277827,
XM_015288661, XM_015277356, XM_015287983, XM_015287982, XM_015287988, XM_015280371, XM_015294376, XM_417224, XM_015279485, XM_015296226, XM_015295645, XM_015287990, XM_015283846, XM_015280228, XM_015280515, XM_015284511, XM_015300937, XM_015300914, XM_015288673, XM_015295641, XM_015284510, XM_015288813, XM_015292292, XM_416948, XM_419848,
XM_004945079, XM_004947552, XM_003642990, XM_015295640, XM_015276909, XM_015277890, XM_015287023, XM_015289677, XM_015291223, XM_015288186, XM_015279889, XM_015295642, XM_015277891, XM_015295646, XM_015295643, XM_015279477, XM_015280706, XM_004944560, XM_003642056, XM_015280202, XM_015276908, XM_015292286, XM_015287022, XM_015281452, XM_015280683,
XM_003641956, XM_015289679, XM_015283984, XM_015287020, XM_015287981, XM_004937316, XM_015292281, XM_015287984, XM_015277358
